# primary ciliary dyskinesia 21

Organism: Rattus norvegicus
Source: Alliance of Genome Resources disease annotations
Evidence codes: IEA electronic annotation

A primary ciliary dyskinesia that is characterized by autosomal recessive inheritance with a missing Nexin link, infantile onset of chronic sinopulmonary infections, and has material basis in homozygous mutation in the DRC1 gene on chromosome 2p23.

Associated genes (1):
- Drc1 (dynein regulatory complex subunit 1): implicated via orthology, IEA based on DRC1 (Hsa), Drc1 (Mmu)

Identifier: DOID:0110596
Synonyms: CILD21; primary ciliary dyskinesia 21 without situs inversus
Parent terms: is a primary ciliary dyskinesia
